Set: ubiquitin-dependent protein catabolic process (GO:0006511)
Species: Caenorhabditis elegans
Database: WormEnrichr library GO Biological Process GeneRIF Predicted zscore
Set type: genes predicted for the term from their co-expression with genes already linked to it

Genes (200):
acly-2, acs-13, acs-4, bath-40, C01F1.6, C06A1.4, C10G11.6, C14B1.7, C17H12.2, C27D9.1, C50E3.5, cbd-1, cdc-48.1, ced-3, cept-2, cey-2, cey-3, cgh-1, chin-1, chs-1, cpar-1, cpb-1, cpb-3, cpg-1, cpg-2,
csr-1, cul-3, cye-1, cyp-31A2, cyp-31A3, D1044.6, dagl-2, deps-1, dgtr-1, dna-2, dock-11, dpf-5, dro-1, drp-1, duo-1, ect-2, efa-6, egg-1, egg-2, egg-3, egg-4, egg-6, eif-2A, elli-1, erfa-3,
F25G6.9, F26F2.7, F26G1.1, F31F6.1, F33E11.3, F44E7.4, F45F2.10, F54E12.2, F55A11.7, F56C9.6, gfat-1, gfat-2, gla-3, gld-1, gld-3, gld-4, gldi-2, gldi-5, gln-5, glp-1, gtbp-1, gyg-2, H04D03.2, H05L14.2, hcp-1,
hpo-40, hrde-1, hrpk-1, ife-3, ifet-1, ima-1, ima-2, inpp-4B, K11H3.4, K11H3.8, K12D12.5, kars-1, kca-1, klc-1, lin-41, lotr-1, M106.2, maph-1.2, memi-1, memi-2, memi-3, mex-1, mex-5, mip-1, mip-2,
mre-11, mrp-4, mrp-7, msh-6, mut-7, nefr-1, nemp-1, nmy-2, nos-1, npp-12, npp-14, npp-7, npp-9, nte-1, ntl-2.2, oma-2, oops-1, par-3, par-4, parp-1, perm-1, pgap-1, pipp-4P, plk-2, plk-3,
pod-1, pold-1, ppw-1, prg-1, ptc-1, ptr-2, puf-10, puf-11, puf-3, puf-5, puf-8, pup-2, pygl-1, R04D3.3, R07B7.2, R10H10.7, R119.1, rad-54.L, rev-3, rga-3, rme-2, rmh-1, rnp-8, rpn-1, rpn-2,
rpn-5, rskn-1, samp-1, sdha-2, sep-1, slmp-1, smc-6, sqv-5, sumv-1, sun-1, T05H10.1, T07C4.3, T09F3.2, T19B4.5, T21B10.3, T23H2.3, T24D1.3, tbc-2, tbcd-1, tcc-1, uba-1, uba-2, ubxn-6, ufd-3, usip-1,
usp-4, vha-7, vps-35, W06B4.1, wago-1, wago-4, wdr-5.3, wee-1.3, wrn-1, xnd-1, xpf-1, Y41D4B.4, Y53C12A.11, Y54G11A.1, Y56A3A.16, Y57A10A.31, Y59A8B.21, Y65A5A.2, zif-1, zim-3, zipt-7.1, ZK688.5, ztf-20, zwl-1, zyg-9
